Cell type: Cp3, Heart
Species: Mus musculus
Database: singleCellBase
Papers: A cellular atlas of Pitx2- dependent cardiac development
Tissue: Heart

Markers, PMID 31201182 (1):
Tgfb1
